GO term: negative regulation of vascular permeability
Species: Danio rerio
Database: Gene Ontology annotations
Description: Any process that reduces the extent to which blood vessels can be pervaded by fluid.
Identifier: GO:0043116
Synonyms: down regulation of vascular permeability; down-regulation of vascular permeability; downregulation of vascular permeability
Parent terms: is a regulation of vascular permeability
Aspect: biological process
Evidence codes: IMP mutant phenotype

Genes annotated directly (1):
- plcb3 (phospholipase C, beta 3 (phosphatidylinositol-specific)): acts upstream of or within, IMP PMID:22674805
